Organism: Xenopus laevis
Source: Alliance of Genome Resources disease annotations
Evidence codes: IEA electronic annotation

Associated genes (2):
- chd3.L (chromodomain helicase DNA binding protein 3 L homeolog): implicated via orthology, IEA based on CHD3 (Hsa)
- chd3.S (chromodomain helicase DNA binding protein 3 S homeolog): implicated via orthology, IEA based on CHD3 (Hsa)

Disease: Snijders Blok-Campeau syndrome
An autosomal dominant intellectual developmental disorder characterized by global developmental delay with delayed speech acquisition, impaired intellectual development of variable severity, and hypotonia that has material basis in heterozygous mutation in the CHD3 gene on chromosome 17p13.
Identifier: DOID:0070668
Synonyms: CHD3-RELATED CONDITION; CHD3-RELATED DISORDER; IDDMSF; INTELLECTUAL DEVELOPMENTAL DISORDER WITH MACROCEPHALY, SPEECH DELAY, AND DYSMORPHIC FACIES; SNIBCPS
Parent terms: is a autosomal dominant intellectual developmental disorder; is a Facies; is a Macrocephaly; is a Language Development Disorders
